Organism: Homo sapiens
Source: Enrichr library Rummagene kinases
Set type: gene sets mined from supplementary tables of open-access papers
Resource: https://rummagene.com/

Genes (71):
ANKRD28, ATG7, ATP2B2, BTD, CAND2, CAPN7, CCDC174, CHCHD4, COLQ, DAZ1, DAZ2, DAZ3, DAZ4, DAZL, DPH3, DPH3P1, EAF1, EFHB, FBLN2, FGD5, GALNT15, GRIP2, HACL1, HDAC11, HRH1,
IQSEC1, KAT2B, KCNH8, LRRC3B, LSM3, METTL6, MKRN2, MRPS25, NEK10, NGLY1, NKIRAS1, NR1D2, NR2C2, NUP210, OXNAD1, OXSM, PLCL2, PP2D1, PPARG, RAB5A, RAF1, RARB, RBSN, RFTN1, RPL15,
RPL32, SATB1, SGO1, SH3BP5, SLC6A1, SLC6A11, SLC6A6, SYN2, TAMM41, TBC1D5, THRB, TIMP4, TMEM40, TMEM43, TOP2B, TSEN2, UBE2E1, UBE2E2, VGLL4, WNT7A, XPC

Gene list: PMC5189935-pmed.1002201.s013.xlsx-HR-HER2- Amplification-3P25 1 ERBB2
Study: PMC5189935
